# TG(20:3n6/22:6(4Z,7Z,10Z,13Z,16Z,19Z)/22:2(13Z,16Z))

Organism: Homo sapiens
Source: Harmonizome dataset HMDB Metabolites of Enzymes
Set type: metabolite
Association: protein-metabolite associations by manual literature curation
Measurement: association by literature curation

Genes (34):
- LIPF (lipase F, gastric type)
- APOC3 (apolipoprotein C3)
- PNLIP (pancreatic lipase)
- PNLIPRP1 (pancreatic lipase related protein 1)
- P4HB (prolyl 4-hydroxylase subunit beta)
- PNPLA3 (patatin like domain 3, 1-acylglycerol-3-phosphate O-acyltransferase)
- MOGAT3 (monoacylglycerol O-acyltransferase 3)
- APOB (apolipoprotein B)
- LPL (lipoprotein lipase)
- CD36 (CD36 molecule (CD36 blood group))
- APOA4 (apolipoprotein A4)
- CETP (cholesteryl ester transfer protein)
- LIPC (lipase C, hepatic type)
- CES1 (carboxylesterase 1)
- APOA5 (apolipoprotein A5)
- LIPE (lipase E, hormone sensitive type)
- PNLIPRP2 (pancreatic lipase related protein 2 (gene/pseudogene))
- MOGAT1 (monoacylglycerol O-acyltransferase 1)
- SLC27A1 (solute carrier family 27 member 1)
- LIPG (lipase G, endothelial type)
- CPT1A (carnitine palmitoyltransferase 1A)
- CPT1B (carnitine palmitoyltransferase 1B)
- MTTP (microsomal triglyceride transfer protein)
- CPT2 (carnitine palmitoyltransferase 2)
- PNPLA4 (patatin like domain 4, phospholipase and triacylglycerol lipase)
- DGAT1 (diacylglycerol O-acyltransferase 1)
- PLB1 (phospholipase B1)
- LIPA (lipase A, lysosomal acid type)
- APOA1 (apolipoprotein A1)
- CEL (carboxyl ester lipase)
- MGLL (monoglyceride lipase)
- MOGAT2 (monoacylglycerol O-acyltransferase 2)
- DGAT2 (diacylglycerol O-acyltransferase 2)
- APOE (apolipoprotein E)

Link: http://www.hmdb.ca/metabolites/HMDB53991
